Organism: Mus musculus
Source: miEAA, miRTarBase mature

microRNAs (1):
- mmu-miR-615-5p

microRNA set: Hoxa7
